GO term: actin filament capping
Species: Mus musculus
Database: Gene Ontology annotations
Description: The binding of a protein or protein complex to the end of an actin filament, thus preventing the addition, exchange or removal of further actin subunits.
Identifier: GO:0051693
Parent terms: is a negative regulation of actin filament depolymerization; is a negative regulation of actin filament polymerization
Child terms with annotated genes: barbed-end actin filament capping (21); pointed-end actin filament capping (7)
Aspect: biological process
Evidence codes: IDA direct assay; IEA electronic annotation; ISO sequence orthology; ISS sequence or structural similarity

Genes annotated directly (4):
- Gsn (gelsolin): involved in, IDA PMID:23325791; IEA; ISO
- Scin (scinderin): involved in, IEA; ISO
- Tpm1 (tropomyosin 1, alpha): involved in, ISO
- Vil1 (villin 1): involved in, ISS; IEA; ISO

Shown not to apply (1):
- Myh9 (myosin, heavy polypeptide 9, non-muscle): involved in, IDA PMID:23325791

Further genes annotated to more specific terms (25):
Vill Tmod3 Lmod3 Tmod1 Capza2 Tmod4 Tmod2 Evl Capzb Svil Capza1 Add1 Lmod1 Add3 Twf1 Avil Capza1b Rdx Eps8 Lmod2 Add2 Capg Flii Twf2 Capza3
